peptide binding
Candida albicans SC5314, Gene Ontology annotations

Binding to a peptide, an organic compound comprising two or more amino acids linked by peptide bonds.

Identifier: GO:0042277
Parent terms: is a binding
Aspect: molecular function
Evidence codes: IDA direct assay; IMP mutant phenotype

Genes annotated directly (5):
- ALS1 (adhesin factor ALS1): enables, IDA PMID:15039323
- ALS5 (Als5p): enables, IDA PMID:15039323; IDA PMID:14766905
- HSP70 (Hsp70 family chaperone): enables, IDA PMID:19006817
- MSI3 (adenyl-nucleotide exchange factor): enables, IDA PMID:34403698
- SSA2 (Hsp70 family chaperone): enables, IMP PMID:19006817; IDA PMID:19006817
